Organism: Homo sapiens
Source: ChEA3 tissue library, osteoblast
Content: genes co-expressed with the factor in samples of this tissue

Co-expressed genes (300):
MGAT5, C10orf90, BPNT2, PMEPA1, PTHLH, FEM1C, GALNT18, ERRFI1, GFRA2, B4GALT1, SPRY3, OLFM1, PPP1R14C, ITPR1, ZNF474, MCHR1, ARL6, EML1, NR1D1, RNF122, ANGPTL4, BMP6, CLDN14, RPSAP52, RP11-155G14.5,
ACKR3, P4HA2, NPTX1, IFNE, KRT33B, CNOT8, USP7, SYT7, SLC6A8, CD55, LGI2, EFNA3, HSPA1L, KDM7A, GRB14, CA12, SRD5A3, MMP10, RORA, CD44, TLE3, SLC38A5, NDRG1, ZSWIM5, SERPINE1,
QRFP, LCN1, ENKUR, CREB5, WNT9A, P4HA1, LINC03040, FGL2, ADGRL4, SLC15A4, RP11-61L23.2, ULBP3, SLC2A13, PFKFB3, TREM1, COL22A1, CLMP, VEGFA, COXFA4L2, RET, SLC16A1, LOX, MYO10, ESM1, ERO1A,
ARF6, DOK5, SLC35E1, DLK1, CA9, NMNAT2, HMOX1, RPL17P50, BIRC2, ISM2, STAC2, NIM1K, GYS1, LRRC10B, SLAMF9, B4GALT4, UAP1, DNAJC25, TPBGL, PICALM, IGSF9B, ANPEP, CREG2, PTPRH, PNMA1,
GBE1, CRLF1, RP4-657E11.10, PLOD2, XXBAC-BPG541D20.6, XXBAC-BCX360G3.2, XXBAC-BPG554J19.2, LGALS8, TM2D2, NTS, OFD1P5Y, LAMC2, IFNWP19, ASPH, RP1-229K20.5, SMG7, DLX4, KCTD11, ZBED8L, IL13RA2, RHCG, CH17-13I23.2, ANO7, ENO2, HILPDA,
AQP10, SLC6A4, CNNM4, RGS20, STK35, DHRS9, TIMP3, CHD1L, LRRC8C, DNASE1L3, GPER1, TCAF2P1, SPINT4, LNX1, LCE3D, SLC35E4, MMP19, RAB40C, IGLON5, GZF1, C2orf72, PAICSP6, NKAIN1, PCOLCE2, KISS1R,
NDNF, KCTD9, MSANTD3-TMEFF1, VLDLR, ADPRHL1, OR1J4, DAW1, CD59, CTB-60B18.17, DLX3, PLAT, CGB3, LOXL3, BICDL2, SGCB, GPI, RP11-441M10.1, LMAN1, LMO4, IFNA1, MAP2K1, TEK, CTB-60B18.15, PGF, MBTPS2,
FAM171A1, SPRED2, GABBR2, CPOX, EMP1, KBTBD11, HSD3B7, TAF9B, GNRH1, AGPAT4, KRT15, CTB-60B18.6, NTF4, VKORC1, GAB3, SLC8A3, ATG9B, LRRFIP1, DIO3, GPAM, C12orf56, KLF10, PREP, CAMKK1, LLPHP1,
RP11-686N4.1, TSPY2, FERMT3, CRACR2B, GOLIM4, SLC19A2, RAB10, ZP1, LHB, ABCB6, AC008694.3, BZW1, CFAP96, TGFBI, TTC4, HIPK2, UBL3, RAB3A, SYTL3, CFAP20DC, OPN1SW, S100B, PTER, AC008264.4, IL33,
KRT18P56, EGLN3, RP11-432I13.6, SMAD7, C1QL3, CSGALNACT2, ZNF541, NXPH4, SEC61A1, CDON, TSKU, ADTRP, P4HA3, KDM3A, SYNGR3, FAM162A, AKR7A2P1, PGK1, GPR146, CTAGE6, EDEM1, GPAT3, SDAD1P4, IFNA13, RP11-561N12.5,
AGAP1, OR1J2, ATOSB, PIGA, DERL1, FAM13A, MUC13, ZDHHC9, ADGRF4, MXI1, JARID2, PLOD1, F3, RBPJ, RP11-474D14.2, RPL23AP87, ARFGEF3, INSIG2, PIGCP1, XG, LOXL2, RP11-196G11.1, RAB6A, HK2, AGFG1,
OTOGL, ZNF395, EIF4EP4, CCT6P4, CASKIN1, SMOC1, OR1Q1, MTND2P19, RP11-304F15.5, ARLN, ELOVL6, KY, LY6K, RNF185, EGLN1, GGT8P, ATP1A3, BNIP3, GALNT4, GOLGA1, ADRA2B, ANKRD37, POFUT4, PTPN22, ASCL2

Transcription factor: ARNTL (basic helix-loop-helix ARNT like 1)
